SETDB1 (Homo sapiens): relations recorded in curated interaction databases

SETDB1 interacts with AARSD1 (IntAct) [PMID 25036637]; ACAP1 (IntAct) [PMID 32814053]; ACOT13 (IntAct) [PMID 32814053]; ACOT9 (IntAct/BioGRID) [PMID 26186194, 28514442]; ADNP (BioGRID) [PMID 35831314]; AIFM1 (IntAct/BioGRID/HPRD) [PMID 16169070]; AKT1 (IntAct/BioGRID) [PMID 17577629, 36077559]; AKT2 (IntAct/BioGRID) [PMID 17577629]; ANAPC10 (HPRD) [PMID 15383276]; ANKHD1 (IntAct) [PMID 32814053]; ANXA7 (IntAct/BioGRID) [PMID 21900206]; APC (IntAct/BioGRID) [PMID 20936779]; APLP1 (BIND/BioGRID) [PMID 15383276]; ARHGEF9 (IntAct) [PMID 32814053]; ARL14EP (BioGRID) [PMID 35271311]; ARL6IP4 (IntAct) [PMID 32814053]; ASAH1 (IntAct/BioGRID/HPRD) [PMID 16169070]; ASB1 (IntAct) [PMID 32814053]; ATF7IP (BIND/IntAct/BioGRID/HPRD) [PMID 14536086, 15691849, 26186194, 26344197, 27732843, 28514442 and 2 more]; ATF7IP2 (BIND/BioGRID/HPRD) [PMID 15691849, 33961781]; ATG14 (BioGRID) [PMID 33961781]; ATP2A1 (IntAct/BioGRID) [PMID 26186194, 28514442, 33961781]; ATRX (BioGRID) [PMID 27029610]; BAAT (IntAct) [PMID 32814053]; BAG6 (IntAct/BioGRID/HPRD) [PMID 16169070].
SETDB1 interacts with BAGE (IntAct) [PMID 32814053]; BANP (IntAct) [PMID 32814053]; BARD1 (BIND/IntAct/BioGRID/HPRD) [PMID 15383276]; BHLHE40 (IntAct/BioGRID/HPRD) [PMID 16169070]; BID (IntAct/BioGRID) [PMID 21900206]; BRIX1 (BioGRID/HPRD) [PMID 16169070]; BRK1 (BioGRID) [PMID 33961781]; BRPF3 (BioGRID) [PMID 31753913]; BTBD2 (IntAct/BioGRID/HPRD) [PMID 16169070]; BTG3 (IntAct) [PMID 35914814]; BTNL9 (BioGRID) [PMID 33961781]; C16orf87 (IntAct) [PMID 32814053]; CBX1 (BioGRID) [PMID 35271311]; CBX3 (BioGRID) [PMID 34079125]; CBX5 (IntAct/BioGRID) [PMID 19498464]; CBX8 (IntAct/BioGRID/HPRD) [PMID 16169070]; CCDC106 (IntAct/BioGRID/HPRD) [PMID 16169070]; CCDC34 (IntAct) [PMID 32814053]; CCDC47 (IntAct) [PMID 32814053]; CCDC74B (IntAct) [PMID 32814053]; CCDC85C (IntAct/BioGRID) [PMID 26186194, 28514442, 33961781]; CCDC90B (IntAct) [PMID 32814053]; CDC73 (IntAct) [PMID 29774127]; CDK4 (IntAct/BioGRID/HPRD) [PMID 16169070, 21900206]; CDKN1A (IntAct/BioGRID) [PMID 21900206].
SETDB1 interacts with CDY2A (BioGRID) [PMID 33961781]; CDY2B (BioGRID) [PMID 33961781]; CDYL (BioGRID) [PMID 19061646]; CENPV (IntAct) [PMID 32814053]; CEP76 (IntAct) [PMID 32814053]; CFAP68 (IntAct/BioGRID/HPRD) [PMID 16169070]; CHAF1A (BIND/IntAct/BioGRID) [PMID 15327775, 19498464, 35831314]; CHAF1B (BioGRID) [PMID 19498464]; CHCHD3 (IntAct) [PMID 32814053]; CHD3 (BioGRID) [PMID 36637424]; CIB1 (IntAct) [PMID 32814053]; CLPB (IntAct/BioGRID) [PMID 28514442, 33961781]; CLSTN1 (IntAct/BioGRID/HPRD) [PMID 12421765]; CPN1 (IntAct) [PMID 32814053]; CREBBP (BioGRID) [PMID 28680062]; CRELD1 (IntAct/BioGRID/HPRD) [PMID 16169070]; CRYAA (BioGRID) [PMID 33961781]; CTR9 (IntAct) [PMID 29774127]; CTSO (IntAct) [PMID 32814053]; CUL3 (BioGRID) [PMID 35563538]; DAP (IntAct/BioGRID/HPRD) [PMID 16169070]; DAXX (BioGRID) [PMID 29084956, 33961781]; DEXI (IntAct) [PMID 32814053]; DISC1 (IntAct) [PMID 31413325]; DLEU1 (IntAct/BioGRID/HPRD) [PMID 16169070].
SETDB1 interacts with DNMT3A (IntAct/BioGRID/HPRD) [PMID 16682412]; DNMT3B (IntAct/BioGRID/HPRD) [PMID 16682412]; DNPH1 (IntAct) [PMID 32814053]; DRD1 (IntAct) [PMID 32814053]; ECSIT (IntAct/BioGRID/HPRD) [PMID 16169070]; EFHD2 (BioGRID) [PMID 27732843]; EHMT1 (IntAct/DIP) [PMID 21430779]; EHMT2 (IntAct/DIP) [PMID 21430779]; EIF3E (IntAct) [PMID 32814053]; EPSTI1 (IntAct) [PMID 32814053]; ERG (IntAct/HPRD) [PMID 11791185]; ERH (IntAct/BioGRID/HPRD) [PMID 16169070]; ESCO1 (BioGRID) [PMID 20331966]; ESCO2 (BioGRID) [PMID 18501190]; EXOC4 (IntAct/BioGRID) [PMID 26186194, 28514442, 33961781]; EXOC5 (IntAct/BioGRID) [PMID 26186194, 28514442, 33961781]; FAF2 (IntAct/BioGRID) [PMID 26186194, 26389662, 28514442, 33961781]; FAM118B (IntAct/BioGRID) [PMID 21900206]; FAM9C (BioGRID) [PMID 33961781]; FARP1 (HPRD) [PMID 16169070]; FBXO30 (IntAct/BioGRID) [PMID 26186194, 28514442, 33961781]; FKBPL (IntAct) [PMID 25036637]; FLYWCH1 (IntAct/BioGRID/HPRD) [PMID 16169070]; FOXP4 (IntAct) [PMID 32814053]; FRMD6 (IntAct) [PMID 32814053].
SETDB1 interacts with FSCN2 (IntAct) [PMID 32814053]; GABPB1 (IntAct) [PMID 32814053]; GBA1 (BioGRID) [PMID 34644545]; GGT1 (IntAct) [PMID 32814053]; GIPC2 (IntAct/BioGRID/HPRD) [PMID 16169070]; GNA14 (IntAct) [PMID 32814053]; GNB5 (IntAct) [PMID 32814053]; GNL1 (BioGRID) [PMID 35831314]; GPAA1 (IntAct) [PMID 32814053]; GPATCH2L (IntAct) [PMID 32814053]; GPR160 (IntAct) [PMID 32814053]; GPR17 (BioGRID) [PMID 33961781]; GPRASP2 (IntAct) [PMID 32814053]; GPS2 (IntAct/BioGRID/HPRD) [PMID 16169070]; GRB10 (IntAct) [PMID 32814053]; GRB7 (IntAct/BioGRID) [PMID 21900206]; GSTO1 (IntAct/BioGRID) [PMID 16169070]; GUSBP1 (IntAct) [PMID 16169070]; H3-4 (HPRD) [PMID 11959841]; H3C1 (BioGRID/HPRD) [PMID 11252719, 11791185, 21243721, 32451438]; H3C10 (BioGRID/HPRD) [PMID 11252719, 11791185, 21243721, 32451438]; H3C11 (BioGRID/HPRD) [PMID 11252719, 11791185, 21243721, 32451438]; H3C12 (BioGRID/HPRD) [PMID 11252719, 11791185, 21243721, 32451438]; H3C13 (BioGRID) [PMID 11959841]; H3C14 (BioGRID) [PMID 11959841].
SETDB1 interacts with H3C15 (BioGRID) [PMID 11959841]; H3C2 (BioGRID/HPRD) [PMID 11252719, 11791185, 21243721, 32451438]; H3C3 (BioGRID/HPRD) [PMID 11252719, 11791185, 21243721, 32451438]; H3C4 (BioGRID/HPRD) [PMID 11252719, 11791185, 21243721, 32451438]; H3C6 (BioGRID/HPRD) [PMID 11252719, 11791185, 21243721, 32451438]; H3C7 (BioGRID/HPRD) [PMID 11252719, 11791185, 21243721, 32451438]; H3C8 (BioGRID/HPRD) [PMID 11252719, 11791185, 21243721, 32451438]; H4C1 (IntAct/BioGRID) [PMID 11959841, 32814053]; H4C11 (IntAct/BioGRID) [PMID 11959841, 32814053]; H4C12 (IntAct/BioGRID) [PMID 11959841, 32814053]; H4C13 (IntAct/BioGRID) [PMID 11959841, 32814053]; H4C14 (IntAct/BioGRID) [PMID 11959841, 32814053]; H4C15 (IntAct/BioGRID) [PMID 11959841, 32814053]; H4C16 (IntAct/BioGRID) [PMID 11959841, 32814053]; H4C2 (IntAct/BioGRID) [PMID 11959841, 32814053]; H4C3 (IntAct/BioGRID) [PMID 11959841, 32814053]; H4C4 (IntAct/BioGRID) [PMID 11959841, 32814053]; H4C5 (IntAct/BioGRID) [PMID 11959841, 32814053]; H4C6 (IntAct/BioGRID) [PMID 11959841, 32814053]; H4C8 (IntAct/BioGRID) [PMID 11959841, 32814053]; H4C9 (IntAct/BioGRID) [PMID 11959841, 32814053]; HADHA (BioGRID) [PMID 35831314]; HAX1 (IntAct) [PMID 32814053]; HDAC1 (IntAct/BioGRID/HPRD) [PMID 12398767, 16682412, 29084956]; HDAC2 (BioGRID/HPRD) [PMID 12398767].
SETDB1 interacts with HECTD1 (BioGRID) [PMID 26186194]; HMOX2 (IntAct/BioGRID/HPRD) [PMID 16169070]; HNF4A (BIND/IntAct/BioGRID) [PMID 14988562, 35140242]; HNRNPF (IntAct) [PMID 32814053]; HOXB13 (IntAct) [PMID 32814053]; HOXC4 (IntAct) [PMID 32814053]; HSF2 (IntAct) [PMID 32814053]; HSF2BP (IntAct/BioGRID) [PMID 32296183, 33961781]; HSP90AA1 (BioGRID) [PMID 22939624]; HSP90AB1 (IntAct) [PMID 22939624]; HSPA1A (BioGRID) [PMID 32687490]; HSPA1B (BioGRID) [PMID 32687490]; HSPA7 (BioGRID) [PMID 32687490]; HSPB3 (IntAct/BioGRID/HPRD) [PMID 16169070]; HTT (IntAct) [PMID 32814053]; ID2 (IntAct) [PMID 32814053]; IFT43 (IntAct) [PMID 32814053]; IGBP1 (IntAct) [PMID 32814053]; IGFBP3 (IntAct) [PMID 32814053]; IL3RA (IntAct) [PMID 32814053]; IPO11 (BioGRID) [PMID 35831314]; JARID2 (BioGRID) [PMID 22110129]; KCTD17 (IntAct) [PMID 32814053]; KDM1A (IntAct/BioGRID/HPRD) [PMID 16169070]; KLF12 (IntAct) [PMID 32814053].
SETDB1 interacts with KRBOX4 (IntAct) [PMID 32814053]; KRTAP3-1 (IntAct) [PMID 32814053]; LDHB (BioGRID) [PMID 27732843]; LEO1 (IntAct) [PMID 29774127]; LHX5 (IntAct) [PMID 32814053]; LIPT1 (IntAct) [PMID 32814053]; LRIF1 (BIND/IntAct/BioGRID) [PMID 15383276]; LUC7L2 (IntAct/BioGRID) [PMID 21900206]; LUM (IntAct) [PMID 32814053]; MACIR (IntAct) [PMID 32814053]; MAD2L1BP (IntAct/BioGRID/HPRD) [PMID 16169070]; MAGEA1 (IntAct/BioGRID) [PMID 26186194, 28514442, 33961781]; MAGEH1 (IntAct) [PMID 32814053]; MAP1B (BioGRID) [PMID 35777956]; MAP3K9 (IntAct) [PMID 32814053]; MAP4K5 (IntAct/BioGRID) [PMID 21900206]; MAPK11 (IntAct) [PMID 32814053]; MBD1 (BIND/IntAct/BioGRID/HPRD) [PMID 15327775, 17066076, 35831314]; MCUB (IntAct/BioGRID) [PMID 26186194, 28514442, 33961781]; MDM2 (BioGRID) [PMID 21988832]; MED19 (IntAct) [PMID 32814053]; MLF1 (IntAct) [PMID 25036637]; MLF2 (IntAct) [PMID 25036637]; MNDA (IntAct) [PMID 32814053]; MOB4 (IntAct/BioGRID) [PMID 16169070].
SETDB1 interacts with MOV10 (BioGRID) [PMID 22658674]; MPHOSPH8 (IntAct/DIP) [PMID 20871592, 26022416]; MRPL43 (IntAct) [PMID 32814053]; MRPL44 (IntAct/BioGRID/HPRD) [PMID 16169070, 21900206]; MRPS31 (HPRD) [PMID 16169070]; MYO1F (BioGRID) [PMID 27732843]; MZT2B (IntAct/BioGRID) [PMID 21900206]; NDUFA5 (IntAct) [PMID 32814053]; NDUFV1 (IntAct) [PMID 32814053]; NIPSNAP3A (IntAct/BioGRID/HPRD) [PMID 16169070]; NUDCD3 (IntAct) [PMID 25036637]; NUMA1 (BioGRID) [PMID 35271311]; NXF1 (BioGRID) [PMID 22658674]; ODAD1 (BioGRID) [PMID 33961781]; OLFML3 (IntAct/BioGRID/HPRD) [PMID 16169070]; ORAI2 (IntAct/BioGRID/HPRD) [PMID 16169070]; OXA1L (IntAct) [PMID 32814053]; PABPC4 (HPRD) [PMID 15383276]; PAFAH1B3 (IntAct/BioGRID/HPRD) [PMID 16169070]; PCDHA4 (IntAct/BioGRID/HPRD) [PMID 16169070]; PCNA (BioGRID) [PMID 15327775]; PCYT2 (IntAct/BioGRID) [PMID 21900206]; PDCD2 (IntAct) [PMID 32814053]; PELO (IntAct) [PMID 32814053]; PFKP (BioGRID) [PMID 35831314].
SETDB1 interacts with PGAM5 (IntAct/BioGRID/HPRD) [PMID 16169070]; PHF10 (IntAct/BioGRID/HPRD) [PMID 16169070]; PHKG2 (IntAct/BioGRID) [PMID 28514442, 33961781]; PIAS3 (IntAct/HPRD) [PMID 16169070, 32814053]; PIAS4 (BioGRID/HPRD) [PMID 15383276, 33961781]; PIP4P1 (IntAct) [PMID 32814053]; PLB1 (IntAct) [PMID 32814053]; PLEKHA4 (IntAct/BioGRID/HPRD) [PMID 16169070]; PML (BioGRID) [PMID 21921037]; POLA2 (IntAct/BioGRID) [PMID 16169070]; POLI (IntAct) [PMID 32814053]; POU5F1 (BioGRID) [PMID 19884257]; PPA1 (IntAct/BioGRID/HPRD) [PMID 16169070]; PPP1R8 (IntAct/BioGRID/HPRD) [PMID 16169070, 29581310]; PRKN (BioGRID) [PMID 35256949]; PRKRA (IntAct/BioGRID/HPRD) [PMID 16169070]; PROS1 (IntAct) [PMID 32814053]; PRSS55 (BioGRID) [PMID 26496610]; PSMD11 (IntAct/BioGRID/HPRD) [PMID 16169070]; PSME1 (IntAct/BioGRID) [PMID 21900206]; PTGES3L-AARSD1 (IntAct) [PMID 25036637]; PTPRS (IntAct/BioGRID/HPRD) [PMID 16169070]; QTRT1 (IntAct/BioGRID/HPRD) [PMID 16169070]; RABL6 (IntAct) [PMID 32814053]; RB1 (BioGRID) [PMID 36637424].
SETDB1 interacts with RCC1L (IntAct) [PMID 32814053]; RHOBTB1 (IntAct) [PMID 32814053]; RIMS3 (IntAct) [PMID 32814053]; RMND1 (IntAct) [PMID 32814053]; RNF10 (IntAct/BioGRID/HPRD) [PMID 16169070]; RNF114 (IntAct) [PMID 32814053]; RNF150 (IntAct) [PMID 32814053]; RNF4 (BioGRID) [PMID 33961781]; RPL11 (IntAct) [PMID 32814053]; RPL35A (IntAct) [PMID 32814053]; RPLP2 (BioGRID) [PMID 35831314]; RPP30 (HPRD) [PMID 16169070]; S100A10 (IntAct/BioGRID/HPRD) [PMID 16169070]; SAT1 (IntAct/BioGRID/HPRD) [PMID 16169070]; SDHC (IntAct) [PMID 32814053]; SEPTIN6 (IntAct) [PMID 32814053]; SERPINB9 (IntAct/BioGRID/HPRD) [PMID 16169070]; SET (IntAct) [PMID 32814053]; SGTA (IntAct) [PMID 25036637]; SH2B2 (HPRD) [PMID 15383276]; SIN3A (BioGRID/HPRD) [PMID 12398767]; SIN3B (BioGRID/HPRD) [PMID 12398767]; SIRT6 (BioGRID) [PMID 34244565]; SKIL (IntAct/BioGRID/HPRD) [PMID 15231748]; SLC25A13 (HPRD) [PMID 16169070].
SETDB1 interacts with SLC38A3 (IntAct/BioGRID/HPRD) [PMID 16169070]; SMN1 (IntAct/BioGRID) [PMID 21900206]; SMN2 (IntAct/BioGRID) [PMID 21900206]; SMPD3 (IntAct) [PMID 16169070]; SNAP91 (BioGRID) [PMID 33961781]; SNIP1 (IntAct/HPRD) [PMID 15231748]; SNRNP200 (BioGRID) [PMID 35831314]; SNW1 (IntAct) [PMID 32814053]; SNX10 (IntAct) [PMID 32814053]; SNX33 (IntAct) [PMID 32814053]; SOX10 (IntAct) [PMID 32814053]; STIM1 (IntAct) [PMID 32814053]; STRN3 (IntAct) [PMID 32814053]; SUCLG1 (IntAct/BioGRID) [PMID 27173435]; SUFU (HPRD) [PMID 14611647]; SUGT1 (IntAct) [PMID 25036637]; SULT1E1 (IntAct/BioGRID/HPRD) [PMID 16169070]; SUMO2 (BIND/IntAct/BioGRID/HPRD) [PMID 15383276, 19394292, 21900206, 32786267]; SUV39H1 (IntAct/DIP/BioGRID) [PMID 21430779, 28514442, 33961781]; SUZ12 (BioGRID) [PMID 14536086]; SYNGR3 (IntAct) [PMID 32814053]; TARDBP (IntAct/BioGRID/HPRD) [PMID 16169070]; TASOR (IntAct/DIP) [PMID 26022416]; TBC1D2 (BioGRID) [PMID 33961781]; TCERG1 (BIND/IntAct/BioGRID) [PMID 15383276].
SETDB1 interacts with TCF20 (BioGRID) [PMID 35831314]; TCF4 (IntAct) [PMID 32814053]; TCOF1 (BioGRID) [PMID 35831314]; TFAP2B (IntAct) [PMID 32814053]; THAP8 (IntAct/BioGRID/HPRD) [PMID 16169070]; TIAM1 (BioGRID) [PMID 29739365]; TIPARP (BioGRID) [PMID 35439318]; TK1 (IntAct/BioGRID/HPRD) [PMID 16169070, 21900206]; TMEM176B (IntAct) [PMID 32814053]; TMEM54 (IntAct) [PMID 32814053]; TMT1A (IntAct) [PMID 32814053]; TOB1 (IntAct/BioGRID/HPRD) [PMID 16169070]; TOLLIP (IntAct/BioGRID/HPRD) [PMID 16169070]; TPI1 (IntAct/BioGRID/HPRD) [PMID 16169070]; TPMT (IntAct) [PMID 32814053]; TRAF4 (BioGRID) [PMID 36077559]; TRBV2 (BioGRID) [PMID 16169070]; TRDMT1 (IntAct/BioGRID/HPRD) [PMID 16169070]; TRIB3 (IntAct/BioGRID/HPRD) [PMID 16169070]; TRIM16 (IntAct/HPRD) [PMID 16169070]; TRIM28 (BioGRID/HPRD) [PMID 11959841, 18082607, 35831314, 36341546, 36637424]; TRIM67 (BioGRID) [PMID 36215168]; TRIP6 (IntAct/BioGRID) [PMID 32296183]; TRMT6 (IntAct) [PMID 32814053]; TSC22D1 (IntAct/BioGRID/HPRD) [PMID 16169070, 21900206].
SETDB1 interacts with TSNAX (IntAct) [PMID 32814053]; TTC1 (IntAct/BioGRID) [PMID 26186194, 28514442, 33961781]; TTR (IntAct/BioGRID/HPRD) [PMID 16169070, 21900206]; TXNDC9 (IntAct/BioGRID/HPRD) [PMID 16169070]; UBE2I (IntAct/BioGRID) [PMID 19549727, 20936779]; UBE2K (BioGRID) [PMID 32451438]; UBR4 (BioGRID) [PMID 35831314]; ULK2 (IntAct/BioGRID) [PMID 16169070]; USP11 (IntAct/BioGRID/HPRD) [PMID 16169070]; USP38 (IntAct) [PMID 32814053]; VAMP3 (IntAct) [PMID 32814053]; VHL (IntAct/BioGRID) [PMID 28514442, 33961781]; VIM (BIND/IntAct/BioGRID/HPRD) [PMID 15383276]; VNN2 (IntAct) [PMID 32814053]; VSX1 (IntAct/BioGRID) [PMID 35140242]; WASHC3 (IntAct/BioGRID) [PMID 28514442, 33961781]; WASHC4 (BioGRID) [PMID 35831314]; WWOX (IntAct) [PMID 32814053]; XPO1 (BioGRID) [PMID 26673895]; XRCC4 (BioGRID) [PMID 35831314]; ZBTB33 (BioGRID) [PMID 27732843]; ZC2HC1C (IntAct) [PMID 32814053]; ZDHHC17 (IntAct/BioGRID) [PMID 24705354]; ZFP64 (IntAct/BioGRID/HPRD) [PMID 16169070]; ZFYVE21 (IntAct) [PMID 32814053].
SETDB1 interacts with ZKSCAN8 (IntAct) [PMID 32814053]; ZMYM2 (BioGRID) [PMID 32891193]; ZMYM3 (IntAct) [PMID 32814053]; ZNF24 (IntAct/BioGRID/HPRD) [PMID 16169070]; ZNF263 (BioGRID) [PMID 32051553]; ZNF274 (BioGRID) [PMID 21170338]; ZNF346 (IntAct) [PMID 32814053]; ZNF444 (IntAct) [PMID 32814053]; ZSCAN9 (IntAct) [PMID 32814053].
SETDB1 is in a complex with ATF7IP (CORUM) [PMID 14536086, 15691849]; CHAF1A (CORUM) [PMID 15327775]; DNMT1 (CORUM) [PMID 24623306]; DNMT3A (CORUM) [PMID 16682412]; DNMT3B (CORUM) [PMID 16682412]; MBD1 (CORUM) [PMID 15327775, 15691849]; TRIM28 (CORUM) [PMID 24623306]; ZNF304 (CORUM) [PMID 24623306].